PMC7792208 F1
Homo sapiens, Enrichr library PFOCR Pathways 2023

Study: PMC7792208
Set type: genes read from a pathway figure of a published paper
Resource: https://pfocr.wikipathways.org/

Genes (9):
- AKT1 (AKT serine/threonine kinase 1)
- ARID1A (AT-rich interaction domain 1A)
- CDH1 (cadherin 1)
- ERBB2 (erb-b2 receptor tyrosine kinase 2)
- ERBB3 (erb-b2 receptor tyrosine kinase 3)
- IRS2 (insulin receptor substrate 2)
- PIK3CA (phosphatidylinositol-4,5-bisphosphate 3-kinase catalytic subunit alpha)
- PTEN (phosphatase and tensin homolog)
- TP53 (tumor protein p53)
